Organism: Candida albicans SC5314
Source: Candida Genome Database phenotype annotations

Genes whose perturbation gives this phenotype (2):
- CAP1 (DNA-binding transcription factor): null, homozygous diploid, classical genetics PMID:42547693
- GPX3 (Gpx3p): null, homozygous diploid, classical genetics PMID:42547693

Phenotype: resistance to chemicals: decreased (duloxetine)
Parent terms: is a resistance to chemicals: decreased
